Organism: Candida albicans SC5314
Source: Gene Ontology annotations
Aspect: molecular function
Evidence codes: IDA direct assay

Genes annotated directly (1):
- MET15: enables, IDA PMID:39548263

GO term: O-acetylhomoserine sulfhydrylase activity
Catalysis of the reaction: O-acetyl-L-homoserine + hydrogen sulfide = homocysteine + acetate.
Identifier: GO:0051009
Synonyms: homocysteine synthase
Parent terms: is a O-acetylhomoserine aminocarboxypropyltransferase activity; is a carbon-oxygen lyase activity
